Organism: Mus musculus
Source: MSigDB 2026.2.Mm, GO biological process

Members (673):
Serpinb9b, Irak2, Fbxl2, Gbp5, Spsb3, Masp1, Dab2ip, Fam120a, Dnaja3, Pld3, Appl1, Zdhhc18, Ywhae, Eif2ak2, Phb1, Il17f, Nod2, Lamp2, Usp27x, Gzmc, Chuk, Matr3, Bmp6, Bid, Trim65,
Zdhhc4, Calhm6, Rnf26, Trim41, Epg5, Mr1, Lgals9, Il12rb1, Hspd1, Irak1, Prkdc, Nr1d1, Trim15, Abhd17a, Pja2, Smim30, Nt5c2, Trim6, Trim62, Map2k3, Klre1, Hcfc2, Tril, Fadd, Slc22a13,
Myd88, Zdhhc9, Dusp10, Klrb1c, Susd4, Cfp, Enpp3, Mapk11, Peli2, Akt1, Ceacam1, Peli3, Tlr1, Ufd1, Cd300e, Tigar, Usp17le, Spn, Pikfyve, Gbp2b, Cd55, Serpinb9, Tifa, Il17a, Optn,
Fpr2, Dhx33, Ins2, Tax1bp1, Plcg2, Trim44, Kcnk13, Ufl1, Foxp1, Ddx39a, Ikbip, Pcbp2, Serpinb9f, Lats1, Ranbp2, Reg3g, Rps6ka3, Tlr4, N4bp1, Cfhr4, Mmp12, Prdx2, Hmgb2, Tnfaip3, Hmgb1,
Irak3, Cd14, Cd37, Oas1e, Il21, Inpp5d, Rab11fip2, Trim31, Atat1, Gigyf2, Spi1, Pdcd1, Ereg, Smpdl3b, Hdac6, Cd180, Mtor, Polr3c, Ilrun, Alpk1, Lrrc19, Atg12, Zdhhc5, Smpdl3a, Mndal,
Ncf1, Ubqln1, Selenok, Klrk1, Ifna1, Trim69, Serpinb9e, Nop53, Nlrp10, Ifi35, Cd40lg, Usp18, Tnf, Tlr3, Samhd1, Trim11, Trim30c, Txk, Syt11, Mefv, Oas1h, Nek7, Trim25, Pim1, Mapkapk2,
Rsad2, Rnf7, Cd226, Becn1, Rnf216, Rictor, Rnf115, Nlrp1b, Tnip3, S100a8, Rnf170, Irak4, Bcl10, Sfn, Tap1, Rasgrp4, Unc93b1, Ifi203, Tlr9, Cd84, Cd86, Or6a2, Gpr108, Pomc, Cx3cl1,
Pla2g5, Hspa1b, Stat5b, Tlr2, Havcr2, Aim2, Casp6, Hspa8, Klri2, Gfi1, Camp, Tbk1, Ap3b1, Mark4, Tspan6, Fam118b, Usp5, Ticam2, Sash1, Kat2a, Serpinb9c, Irf3, Clnk, Clec7a, Rnf34,
Traf3ip1, Elp6, Srebf1, Ikbke, Parp1, Sh2d1b2, Ifi204, Grn, Ogt, Serpinb9g, Serpinb9h, Klhl22, Stat1, Dtx4, Adam8, Lrrfip2, Trim21, Nlrc3, Klk7, Aurkb, Clec2d, Nlrp1a, Nek9, Tnip2, Ifi207,
Casp8, Brcc3dc, Nlrc4, Mbl2, Xrcc5, Arg1, Il23a, 4930438A08Rik, S100a14, Cd74, Phb2, Klrb1, Rnf185, Ins1, Serpinb1a, Ecsit, Gfer, Myo1f, Slc15a2, Pik3r1, Otud4, Ifi206, Hpx, Mmrn2, Tyro3,
Fgl2, Tlr8, Sirt2, Ppp2ca, Elmod2, Slc46a2, Rtn4, Wnt5a, Ppm1b, Irf5, Il4i1, Gsdme, Cyba, Washc4, Ccdc92, Il1b, C3, Gimap5, Gkn2, Defb21, Klrc1, Appl2, Evpl, Kcnj8, Pbld1,
Card9, Zcchc3, Rnf220, Tlr7, Htra1, Polr3g, App, Letmd1, Mavs, Dhx35, Tasl, Cd55b, Zdhhc11, Ifi214, Tnip1, Igf2, Fcnb, Kat5, C1qbp, Ddx60, Vav1, Klrb1f, Polr3f, Klrb1b, Mapkapk3,
Dpp9, Bpifb1, Tap2, Fbxo38, Gbp4, Cd24a, Trib1, Masp2, Dtx3l, Tgfb1, Banf1, Ly86, Ccl5, Src, Sting1, Cadm1, Ddx41, Ifnlr1, Nfkbia, Pvr, Trim3, P2rx7, A2m, Serpinb9d, Trim30a,
Nlrp4a, Arrb2, Rnf144a, Crk, Oas1c, Cnot7, Eif4e2, Clpb, Tab1, Dpp8, Tlr13, Irgm2, Stmp1, Duox1, Gimap3, Rnf31, Gnas, Ipo5, Hexim1, Nagk, Fcna, Trim12c, Rftn1, Tlr12, Zbp1,
Trim32, Rab13, Znrf1, Oas1f, Cd36, Ap1g1, Oas3, Dhx9, Tlr5, Fosl1, Trim5, Il4, Dcst1, Gps2, Cd300c, Ywhaz, Btla, Gusb, Nlrc5, Mapk8, Ppt1, Lao1, Msr1, Nmi, Il12a,
Akirin2, Ptpn11, Vsig4, Ltf, Ulbp1, Itch, Unc13b, Pdpk1, Emilin2, Hspa1a, Egfr, Mfhas1, Zc3h12a, H2-M3, Dhx58, Zdhhc3, Tirap, Xiap, Raet1e, Adcy7, Arf6, Smurf2, Ptprs, Rab7b, Zdhhc12,
Pparg, Nlrp4c, Tspan32, Nfkbiz, Slc15a4, Rbm14, Ifi208, Armh3, Nr1h3, Map2k6, Plscr2, Map3k20, Otop1, Gbp3, Lrch4, Trim10, Cgas, Ifih1, Trim56, Nlrp3, Nlrp4e, Pik3ap1, Foxp3, Usp38, Csnk1a1,
Rnf125, Clec4n, Map3k7, Prmt5, Ppp6c, Gsdmd, Lrsam1, Pspc1, Cav1, Herc6, Cd300a, Trafd1, Nr1h4, Nlrp6, Lats2, Cd160, Pten, Pum2, Traf3, Nfkbil1, Prkaa1, Gpatch3, Trem3, Rnf26rt, Ccr1,
Nploc4, Gbp7, Pum1, Lbp, Ube2k, Ywhag, Mif, Mapkbp1, Parp14, Nlrp4b, Apoe, Trim30d, Hsp90aa1, Nfe2l2, Oas1d, Steep1, Med1, Nectin2, Pld4, Lrp8, Brcc3, Gzmb, Ifng, Ppp2r3c, Sqstm1,
Ripk2, Casp4, Muc4, Ifi209, Klri1, Xpnpep1, Ppl, Clec12b, Polr3b, H60b, Klrb1a, Cd96, Cd274, Tnfrsf14, Cdc37, Oasl1, Trim38, Sec14l1, Rnf135, Ptpn22, Tmem126a, Cd300c2, Pepd, Ercc6, Isg15,
Acod1, Casp1, Sh2d1a, Tut4, Sh2d1b1, Nlrp4f, Zdhhc1, Irgm1, Adar, Klrc2, Ivl, Aars2, Ticam1, Lacc1, Sirpa, Mcoln1, Irf1, Prkd1, Lamp1, Il18rap, Parp9, Ptpn6, Ptpn2, Nectin4, Drd2,
Polr3d, Tifab, Slc15a3, Erbin, Atg5, Tlr6, Slamf6, Grb2, Ninj1, Rps19, Pbld2, Klrc3, Prf1, Rab34, Naglu, Rela, Ifi213, Rasgrp1, Usp50, Cd300ld3, Ttll12, Serping1, Usp15, Lyar, Arg2,
Emilin1, Zmpste24, Traf3ip2, Lsm14a, Cfh, Wdfy1, Traf3ip3, Apobec3, Cfi, Peli1, Lrrc14, Lgr4, C1qtnf4, Gm6377, Ythdf2, Il15, Pml, Fam3a, Scimp, Smad6, Ddx56, Clec4e, Cpt1a, Tarbp2, Stat2,
Cd300lf, Irf4, Mapk3, Otulin, Irf2, Ppp3cb, Sfpq, Mmp2, Nod1, Plscr1, Ankrd17, Pik3r6, Mapk14, Lag3, Inava, Gbp2, Casr, Znfx1, Crtam, Il27, Irf7, Sin3a, Dapk1, Cep63, Ly96,
Eif2ak4, Rigi, Cmtm7, Ifi211, Syk, Cactin, Cul5, Il23r, Lep, Mettl3, Gdi1, Esr1, Btk, Traf6, S100a9, Rbm47, Fgr, Nono, Riok3, Prkca, Abhd8, Lyn, Hrg, Gm12610, Gata6,
Zc3hav1, Tomm70a, Ahr, Ccdc134, Pqbp1, Pgc, Frk, Tyrobp, Tigit, Ddx3x, Pik3c3, Xrcc6, Cptp, Rnf39, Treml4, Pycard, Ralb, Tkfc, Il12b, F2rl1, Ffar2, Hsp90b1, Sarm1, Tlr11, Znrf4,
Smurf1, Igtp, Kcnk6, Ythdf3, Slc19a1, Stat5a, Gramd4, Prdm1, Mul1, Usp29, Trex1, Trem2, Dpp4, Marchf5, Prkce, Nlrx1, Lyplal1, Ptgs2os, Ifi205, Oas1a, Klrd1, Xcl1, Slamf8

Gene set: GOBP_REGULATION_OF_RESPONSE_TO_BIOTIC_STIMULUS
regulation of response to biotic stimulus
Exact source: GO:0002831
